negative regulation of muscle contraction
Mus musculus, Gene Ontology annotations

Any process that stops, prevents, or reduces the frequency, rate or extent of muscle contraction.

Identifier: GO:0045932
Synonyms: down regulation of muscle contraction; down-regulation of muscle contraction; downregulation of muscle contraction
Parent terms: is a regulation of muscle contraction; is a negative regulation of multicellular organismal process
Regulates: negatively regulates muscle contraction
Child terms with annotated genes: negative regulation of smooth muscle contraction (25); negative regulation of striated muscle contraction (10); negative regulation of muscle filament sliding (1)
Aspect: biological process
Evidence codes: ISO sequence orthology

Genes annotated directly (1):
- Tnnt1 (troponin T1, skeletal, slow): involved in, ISO

Further genes annotated to more specific terms (35):
Adcy10, Adora2b, Adra2a, Adra2c, Adrb1, Adrb2, Adrb3, Arg2, Arhgap42, Atp1a2, Atp2a1, Bin1, C3, Calca, Calcrl, Dbn1, Dock4, Dock5, Grk2, Gucy1a1, Ins1, Ins2, Irag1, Kcnma1, Pde5a,
Prkg1, Ptger2, Ptger3, Ptger4, Ptgs2, Rgs2, Sod1, Sri, Stub1, Zc3h12a
